Disease: developmental and epileptic encephalopathy 7
Species: Danio rerio
Database: Alliance of Genome Resources disease annotations
Description: A developmental and epileptic encephalopathy characterized by infantile onset of refractory seizures, delayed neurological development, and persistent neurologic abnormalities that has material basis in heterozygous mutation in the KCNQ2 gene on chromosome 20q13.
Identifier: DOID:0080462
Synonyms: DEE7; early infantile epileptic encephalopathy 7; EIEE7; KCNQ2-related epileptic encephalopathy; KCNQ2-related neonatal epileptic encephalopathy
Parent terms: is a early infantile epileptic encephalopathy; is a autosomal dominant disease; is a developmental and epileptic encephalopathy
Evidence codes: IEA electronic annotation

Associated genes (3):
- kcnq3 (potassium voltage-gated channel subfamily Q member 3): implicated via orthology, IEA based on KCNQ (Dme)
- kcnq5a (potassium voltage-gated channel subfamily Q member 5a): implicated via orthology, IEA based on KCNQ (Dme)
- kcnq2a (potassium voltage-gated channel subfamily Q member 2a): implicated via orthology, IEA based on KCNQ (Dme), KCNQ2 (Hsa), Kcnq2 (Mmu)
